GO term: re-entry into mitotic cell cycle
Species: Rattus norvegicus
Database: Gene Ontology annotations
Description: The resumption of the mitotic cell division cycle by cells that were in a quiescent or other non-dividing state.
Identifier: GO:0000320
Parent terms: is a cell cycle process
Aspect: biological process
Evidence codes: IDA direct assay; IMP mutant phenotype; ISO sequence orthology

Genes annotated directly (2):
- Myc (MYC proto-oncogene, bHLH transcription factor): involved in, IMP PMID:18414044
- Mir199a2 (microRNA 199a-2): involved in, IDA (occurs in cardiac muscle cell) PMID:23222520

Genes annotated directly: acts upstream of or within, ISO (4):
- Ccnd1 (cyclin D1)
- Ccnf (cyclin F)
- Gsk3b (glycogen synthase kinase 3 beta)
- Ndp (norrin cystine knot growth factor NDP)
